Organism: Homo sapiens
Source: DisGeNET, all sources
Class: Disease or Syndrome

Score 0.3 or more (1):
- ACE (angiotensin I converting enzyme)

Score 0.1 to 0.3 (2):
- CXCL1 (C-X-C motif chemokine ligand 1)
- CXCL2 (C-X-C motif chemokine ligand 2)

Score below 0.1, mostly text-mined (10):
CRP TXN BCL6 CHI3L1 CR2 GRP IL6 TNFRSF1A TTR TLR9

Disease: Pneumonia, Viral
UMLS: C0032310
